# PEHO syndrome

Organism: Mus musculus
Source: Alliance of Genome Resources disease annotations
Evidence codes: IEA electronic annotation

A brain disease that is characterized by extreme cerebellar atrophy due to almost total granule neuron loss.

Associated genes (2):
- Znhit3 (zinc finger, HIT type 3): implicated via orthology, IEA based on ZNHIT3 (Hsa)
- Igf1 (insulin-like growth factor 1): marker via orthology, IEA based on IGF1 (Hsa)

Identifier: DOID:0080539
Synonyms: infantile cerebellooptic atrophy; PEHO; progressive encephalopathy with edema, hypsarrhythmia, and optic atrophy
Parent terms: is a West syndrome; is a neurodegenerative disease; is a brain edema; is a optic atrophy
